Gene set: ZMAT2
Species: Homo sapiens
Database: Harmonizome dataset Pathway Commons Protein-Protein Interactions
Description: zinc finger, matrin-type 2.  (NCBI Entrez Gene Database, 153527)
Link: http://www.ncbi.nlm.nih.gov/gene/153527
Set type: interacting protein
Association: protein-protein associations from low-throughput or high-throughput protein-protein interaction data
Measurement: association by data aggregation

Genes (8):
- COPS6 (COP9 signalosome subunit 6)
- TFEC (transcription factor EC)
- UBC (ubiquitin C)
- OPTN (optineurin)
- HTT (huntingtin)
- AMH (anti-Mullerian hormone)
- NRF1 (nuclear respiratory factor 1)
- ETS1 (ETS proto-oncogene 1, transcription factor)
